DBP (D-box binding PAR bZIP transcription factor)
Homo sapiens, ChEA3 tissue library, brain

Content: genes co-expressed with the factor in samples of this tissue

Co-expressed genes (300):
TMC5, HES7, TMEM107, SNHG32, AQP10, CSKMT, SCAND3, ADCY9, IL32, C19orf48P, TAF1D, FCGR2A, RABGGTB, GABARAPL3, RP5-964H19.2, RP4-789D17.4, DMRTB1, PPP1R3A, NDUFS7, ABCB5, IGHV3-21, RP11-184C23.4, RP11-20I23.3, ADGRE3, CCNL1,
NDUFA5P4, TNFSF13B, SAXO1, ZNF75A, CTC1, C19orf67, RP11-1E11.2, RP11-252O18.3, ZNF877P, GS1-388B5.3, RP11-182E14.1, RP11-178C3.8, C12orf57, FAM231B, AC006328.1, AC012005.2, CT45A6, OR51A8P, CHCHD2P7, RP11-304C16.2, VENTXP3, BNIP5, RP11-141P6.1, VN1R8P, RFPL4AP3,
PAQR5, PMS2P2, RP4-560B9.4, BLTP3A, RP11-1006G14.5, FP325331.1, KLRC3, RP11-262H14.5, CYP2D7, BTN3A2, AC011295.1, RP11-478C6.1, GBP1P1, ATAD3C, GNG5P3, SIAE, CSPG4P4Y, WDR31, PLEKHA3, CH17-270A2.2, H2BC7, MEMO1P4, LONRF2P1, RP11-1K3.1, WDR74,
GIMAP3P, SLC25A20P1, RP4-559A3.7, MTND5P9, AP000435.3, ATP5MC3, CH17-124M20.1, SCRT1, RP5-837O21.2, RP11-147B8.1, SLC25A48, CTD-3162L10.5, AC003682.17, RP11-440J4.2, AC026954.6, MBL2, RP11-38O23.4, ARGFXP1, CSPG4P3Y, FAM201B, SYT12, SAMD13, NTMT2, CROCCP4, HS3ST1,
WASF2, RP11-17E4.1, C20orf173, RBFOX3, C16orf90, RP11-354K4.1, RP11-114H24.4, RPSAP48, RAB12, OR5BA1P, RP11-701H24.9, YPEL3, RP11-214J9.1, RP3-341D10.1, CPLX1, RPS6KA6, KCNJ15, HEPACAM, CEND1, NOP56, RASD1, IL33R, MARVELD2, ATP6V0C, RPL23A,
BNIP3P20, WIPF2, DAW1, SLC4A1, RP11-540D14.8, OAZ3, NEUROD1, SCUBE2, AP000351.3, CCDC88B, FBXO2, LCMT2, CSF2RB, PRRT1, BP-2171C21.5, KLLN, GDPGP1, CACNA1A, SHOX, TFPT, ZBTB7A, RNF208, ANO7L1, SNCB, MBD3L2,
AC010731.6, RP11-308D16.1, CFAP251, PCSK6, RP11-346E8.1, BTBD7P1, MS4A2, KERA, TRIM43, RAB37, SCN1B, IRF2BPL, SELENOM, SLC31A2, CALY, ATP5F1D, SPG7, SULT1A1, FGF8, GFY, CDIP1, FEM1A, LRRC69, ZNF414, MT-ND1,
BRAT1, CAMK2B, MAP1LC3A, GABRD, ITGAX, CELF4, STAC2, CNNM2, SACK1A, DEPP1, FBXO44, OR2AT1P, RP11-536C10.14, CPEB1, LYPD4, BHLHE23, ARHGDIG, HOXA10-HOXA9, SNHG33, FFAR2, H2BC26, UBAP2, GADD45B, CHCHD10, GALNT9,
CTB-179I1.3, CLEC2L, SP100, SYN1, TUBB4A, AJM1, MAPK8IP2, PRRT2, C19orf81, FBXO31, ANKRD34A, PPM1N, SETP5, COX7C, MRPL50P1, RASIP1, GAPDHP38, PEBP1, C11orf52, PRSS3P4, FAIM2, ZNF302, SELENOW, RP11-208C17.4, STBD1,
NEUROD2, CTD-3222D19.2, HRH3, SH2D3A, PMS2P7, FBXL16, LIPH, ATP6V1G2-DDX39B, VWA5B2, FLYWCH1, NR1D1, SLC25A22, FABP4, HIGD2B, PHYHIP, WBP2, PRKAR1B, TMEM59L, RAB3A, PCSK1N, RTL8C, DUSP15, TOMM20P3, SYNGR3, CDH22,
H4C15, ADGRF3, MT-ND4L, ABTB1, FXYD1, HAPLN4, CA11, CCDC85B, TOLLIP, VAMP2, H2BC6, HR, RP5-928E24.4, KCNC3, MRPL41, FXYD7, NABP1, PTGDS, GOLGA7B, CASKIN1, PRKCG, NRGN, ABHD8, IQSEC3, TRGJP2,
TMEM151A, TNFSF12, CAMTA2, ALDOC, RP11-173E2.1, BEST1, CTD-2555K7.3, PDZD7, NR1H2, NAA38, RP11-1259L22.2, RUNDC3A, NKX3-1, C16orf86, DMTN, THY1, PDE4A, FADS3, CRTC1, RHOF, DOC2A, LGI3, LYNX1, PIN1, CDC5L
